Organism: Homo sapiens
Source: DIANA-TarBase v9

Targets supported by HITS-CLIP (1):
- COPA (coat protein complex I subunit alpha)

microRNA: hsa-miR-4726-3p
